# GO0045321 leukocyte activation

Organism: Homo sapiens
Source: miEAA, miRWalk GO mature

microRNAs (9):
- hsa-miR-93-5p
- hsa-let-7b-5p
- hsa-miR-335-5p
- hsa-miR-130b-3p
- hsa-miR-1-3p
- hsa-miR-193b-3p
- hsa-miR-199a-5p
- hsa-miR-155-5p
- hsa-miR-124-3p
